establishment of localization in cell (GO:0051649)
Homo sapiens, miEAA, GO Annotations indirect mature

microRNAs (104):
- hsa-miR-4326
- hsa-miR-365b-3p
- hsa-miR-548am-5p
- hsa-miR-24-2-5p
- hsa-miR-3163
- hsa-miR-506-3p
- hsa-miR-548aq-5p
- hsa-miR-452-3p
- hsa-miR-92a-3p
- hsa-miR-203a-3p
- hsa-miR-338-3p
- hsa-miR-8061
- hsa-miR-548n
- hsa-miR-3714
- hsa-miR-323b-3p
- hsa-miR-6747-3p
- hsa-miR-3662
- hsa-miR-548bb-5p
- hsa-miR-4421
- hsa-miR-6515-3p
- hsa-miR-548av-3p
- hsa-miR-193b-3p
- hsa-miR-548b-3p
- hsa-miR-6715a-3p
- hsa-miR-5699-3p
- hsa-miR-548j-5p
- hsa-miR-1236-3p
- hsa-miR-548o-5p
- hsa-miR-454-5p
- hsa-miR-548ab
- hsa-miR-548ap-5p
- hsa-miR-1245a
- hsa-miR-5582-5p
- hsa-miR-642a-3p
- hsa-miR-559
- hsa-miR-6727-3p
- hsa-miR-548m
- hsa-miR-3919
- hsa-miR-548w
- hsa-miR-224-5p
- hsa-miR-548c-5p
- hsa-miR-496
- hsa-miR-548au-5p
- hsa-miR-6082
- hsa-miR-577
- hsa-miR-548ad-5p
- hsa-miR-7977
- hsa-miR-4267
- hsa-miR-548h-5p
- hsa-miR-548ar-5p
- hsa-miR-5680
- hsa-miR-4742-3p
- hsa-miR-6748-3p
- hsa-miR-216b-5p
- hsa-miR-548d-5p
- hsa-miR-571
- hsa-miR-3910
- hsa-miR-215-3p
- hsa-miR-548ae-5p
- hsa-miR-6883-3p
- hsa-miR-548y
- hsa-miR-124-3p
- hsa-miR-8079
- hsa-miR-1202
- hsa-miR-127-3p
- hsa-miR-3074-5p
- hsa-miR-4722-3p
- hsa-miR-548i
- hsa-miR-6736-3p
- hsa-miR-186-5p
- hsa-miR-3194-5p
- hsa-miR-6715b-3p
- hsa-miR-3972
- hsa-miR-4760-5p
- hsa-miR-24-1-5p
- hsa-miR-3133
- hsa-miR-548ay-5p
- hsa-miR-365a-3p
- hsa-miR-548a-5p
- hsa-miR-539-5p
- hsa-miR-642b-3p
- hsa-miR-3166
- hsa-miR-369-5p
- hsa-miR-149-5p
- hsa-miR-548t-5p
- hsa-miR-548b-5p
- hsa-miR-4715-3p
- hsa-miR-192-3p
- hsa-miR-4668-3p
- hsa-miR-33a-3p
- hsa-miR-548as-5p
- hsa-miR-5588-3p
- hsa-miR-4511
- hsa-miR-26b-5p
- hsa-miR-633
- hsa-miR-3613-3p
- hsa-miR-548az-5p
- hsa-miR-1179
- hsa-miR-548ak
- hsa-miR-4307
- hsa-miR-92a-1-5p
- hsa-miR-376a-3p
- hsa-miR-5692a
- hsa-miR-219a-1-3p
